Disease: Pyruvate Dehydrogenase Complex Deficiency Disease
Species: Homo sapiens
Database: DisGeNET, all sources
UMLS: C0034345
Class: Disease or Syndrome

Score 0.3 or more (4):
PDHA1 DLAT PDHB LONP1

Score below 0.1, mostly text-mined (14):
- PDHX (pyruvate dehydrogenase complex component X)
- PDP1 (pyruvate dehydrogenase phosphatase catalytic subunit 1)
- ACE (angiotensin I converting enzyme)
- DLD (dihydrolipoamide dehydrogenase)
- ECHS1 (enoyl-CoA hydratase, short chain 1)
- GSTZ1 (glutathione S-transferase zeta 1)
- PDX1 (pancreatic and duodenal homeobox 1)
- PDHA2 (pyruvate dehydrogenase E1 subunit alpha 2)
- PDK4 (pyruvate dehydrogenase kinase 4)
- SLC9A6 (solute carrier family 9 member A6)
- LIPT1 (lipoyltransferase 1)
- CHPT1 (choline phosphotransferase 1)
- DHDDS (dehydrodolichyl diphosphate synthase subunit)
- PPP1R2C (PPP1R2 family member C)
